Organism: Caenorhabditis elegans
Source: Gene Ontology annotations
Aspect: biological process
Evidence codes: IBA biological aspect of ancestor; IEA electronic annotation

Genes annotated directly (2):
- cav-1 (Caveolin;Caveolin-1): involved in, IEA; IBA
- cav-2 (Caveolin-2): involved in, IEA; IBA

GO term: caveola assembly
The aggregation, arrangement and bonding together of a set of components to form a caveola. A caveola is a plasma membrane raft that forms a small pit, depression, or invagination that communicates with the outside of a cell and extends inward, indenting the cytoplasm and the cell membrane.
Identifier: GO:0070836
Synonyms: caveola formation
Parent terms: is a plasma membrane raft assembly
